Set: Phentermine
Species: Homo sapiens
Database: Harmonizome dataset DrugBank Drug Targets
Description: A primary amine that has formula C10H15N. (Chemical Entities of Biological Interest Ontology, CHEBI_8080)
Link: http://www.drugbank.ca/drugs/DB00191
Set type: drug
Association: protein-drug associations by manual literature curation
Measurement: association by literature curation

Genes (8):
MAOA, MAOB, SLC6A2, CYP2C9, SLC6A4, CYP2D6, SLC6A3, CYP1A2
